Dolomiaea costus: curated Gene Ontology annotations
Source: UniProt-GOA
Evidence codes: IDA direct assay; ISS sequence or structural similarity

germacrene A hydroxylase activity (molecular function, GO:0106223)
- GAO (Germacrene A hydroxylase): enables, IDA PMID:20351109

endoplasmic reticulum membrane (cellular component, GO:0005789)
- GAO: located in, ISS

extracellular region (cellular component, GO:0005576)
- C0HM37 (Alpha-amylase inhibitor 1): located in, ISS
- C0HM38 (Alpha-amylase inhibitor 2): located in, ISS

sesquiterpene biosynthetic process (biological process, GO:0051762)
- GAO: involved in, IDA PMID:20351109
